GO term: inner mitochondrial membrane organization
Species: Gallus gallus
Database: Gene Ontology annotations
Description: A process that is carried out at the cellular level which results in the assembly, arrangement of constituent parts, or disassembly of the mitochondrial inner membrane.
Identifier: GO:0007007
Synonyms: inner mitochondrial membrane organisation; mitochondrial inner membrane organization
Parent terms: is a mitochondrial membrane organization
Child terms with annotated genes: protein insertion into mitochondrial inner membrane from matrix (4); cristae formation (11); protein insertion into mitochondrial inner membrane (9); mitochondrial inner membrane fusion (3)
Aspect: biological process
Evidence codes: IBA biological aspect of ancestor; IEA electronic annotation; ISS sequence or structural similarity

Genes annotated directly (7):
- CHCHD3 (coiled-coil-helix-coiled-coil-helix domain containing 3): involved in, IBA; IEA
- GHITM (growth hormone inducible transmembrane protein): involved in, IBA; IEA
- LETM1 (leucine zipper and EF-hand containing transmembrane protein 1): involved in, IEA; ISS
- TMEM11 (transmembrane protein 11): involved in, IBA
- CIBAR1 (CBY1 interacting BAR domain containing 1): involved in, IEA
- CHCHD10 (coiled-coil-helix-coiled-coil-helix domain containing 10): involved in, IEA
- OPA1 (OPA1, mitochondrial dynamin like GTPase): involved in, IEA

Further genes annotated to more specific terms (23):
TIMM13, C19orf70, COX18, BCS1L, OMA1, APOOL, TIMM9, MAIP1, TIMM10B, OXA1L, ROMO1, IMMT, TIMM8A, AGK, APOO, DNAJC11, SLC25A46, FAM210A, TIMM10, CHCHD6, TIMM22, SAMM50, TOMM70
